PMC7212029 F6
Homo sapiens, Enrichr library PFOCR Pathways 2023

Study: PMC7212029
Set type: genes read from a pathway figure of a published paper
Resource: https://pfocr.wikipathways.org/

Genes (10):
- LRP5 (LDL receptor related protein 5)
- C2 (complement C2)
- LGR4 (leucine rich repeat containing G protein-coupled receptor 4)
- NKD1 (NKD inhibitor of Wnt signaling pathway 1)
- APC (APC regulator of Wnt signaling pathway)
- CAT (catalase)
- LGR5 (leucine rich repeat containing G protein-coupled receptor 5)
- NOTUM (notum, palmitoleoyl-protein carboxylesterase)
- LRP6 (LDL receptor related protein 6)
- RNF43 (ring finger protein 43)
